endoribonuclease inhibitor activity
Canis lupus familiaris, Gene Ontology annotations

Binds to and stops, prevents or reduces the activity of endoribonuclease.

Identifier: GO:0060698
Parent terms: is a ribonuclease inhibitor activity
Aspect: molecular function
Evidence codes: IBA biological aspect of ancestor

Genes annotated directly (2):
- A0A8I3MQ85: enables, IBA
- TMBIM6 (transmembrane BAX inhibitor motif containing 6): enables, IBA
